GO term: regulation of mRNA stability
Species: Drosophila melanogaster
Database: Gene Ontology annotations
Description: Any process that modulates the propensity of mRNA molecules to degradation. Includes processes that both stabilize and destabilize mRNAs.
Identifier: GO:0043488
Parent terms: is a regulation of RNA stability; is a regulation of mRNA catabolic process
Child terms with annotated genes: regulation of mitochondrial mRNA stability (4); mRNA stabilization (8); mRNA destabilization (82); regulation of nuclear-transcribed mRNA catabolic process, deadenylation-dependent decay (2); regulation of 3'-UTR-mediated mRNA stabilization (1)
Aspect: biological process
Evidence codes: IBA biological aspect of ancestor; IEA electronic annotation; IMP mutant phenotype

Genes annotated directly (5):
- Fmr1 (Fragile X messenger ribonucleoprotein 1): involved in, IBA
- smg (smaug): involved in, IMP PMID:17199047; IEA
- CG9705 (uncharacterized protein): involved in, IBA
- osk (oskar): involved in, IMP PMID:17050620
- Nab2 (Nuclear polyadenosine RNA-binding 2): involved in, IEA; IBA

Further genes annotated to more specific terms (93):
- Pos (Poseidon)
- Not3 (CCR4-NOT transcription complex subunit 3)
- PAN2 (Poly(A)-binding protein-dependent poly(A) ribonuclease 2)
- mir-31a (mir-31a stem loop)
- CG31759 (uncharacterized protein)
- Cnot4 (CCR4-NOT transcription complex subunit 4)
- CG6576 (uncharacterized protein)
- Regnase-1 (Regnase 1)
- mir-137 (mir-137 stem loop)
- piwi (P-element induced wimpy testis)
- Tis11 (Tis11 zinc finger protein)
- LSm1 (Like Sm 1)
- CG31643 (uncharacterized protein)
- larp (La related protein)
- krimp (krimper)
- AGO1 (Argonaute-1)
- mir-9b (mir-9b stem loop)
- mir-11 (mir-11 stem loop)
- mir-124 (mir-124 stem loop)
- mir-965 (mir-965 stem loop)
- Pabp2 (Pabp2)
- spn-E (spindle E)
- Rcd-1 (Required for cell differentiation 1)
- CG14618 (uncharacterized protein)
- Not10 (CCR4-NOT transcription complex subunit 10)
- pum (pumilio)
- tapas (tapas)
- aub (aubergine)
- mir-let7 (let-7)
- lin-28 (lin-28)
- CG15262 (uncharacterized protein)
- Tailor (tailor)
- mir-ban (bantam)
- AGO3 (Argonaute 3)
- gw (gawky)
- mir-263b (mir-263b stem loop)
- Marf1 (Meiosis regulator and mRNA stability factor 1)
- mir-317 (mir-317 stem loop)
- DCP1 (Decapping protein 1)
- mir-8 (mir-8 stem loop)
- CG4619 (uncharacterized protein)
- CG2124 (uncharacterized protein)
- CG2145 (uncharacterized protein)
- Cyp40 (Cyclophilin 40)
- mir-283 (mir-283 stem loop)
- Ythdf (YTH N6-methyladenosine RNA binding protein)
- Syp (Syncrip)
- PAN3 (Poly(A) specific ribonuclease subunit PAN3)
- pcm (pacman)
- Pop2 (Pop2)
- mir-9a (mir-9a stem loop)
- Not1 (Not1)
- DCP2 (Decapping protein 2)
- Kots (Kotsubu)
- Imp (IGF-II mRNA-binding protein)
- mir-210 (mir-210 stem loop)
- mir-bft (bereft)
- Dcps (Decapping enzyme, scavenger)
- mir-12 (mir-12 stem loop)
- mir-1 (mir-1 stem loop)
- Rcd-1r (Rcd-1 related)
- cu (curled)
- mbf1 (multiprotein bridging factor 1)
- twin (twin)
- CG13850 (uncharacterized protein)
- mir-125 (mir-125 stem loop)
- mir-5 (mir-5 stem loop)
- mir-92a (mir-92a stem loop)
- me31B (maternal expression at 31B)
- Ge-1 (Ge-1)
- CG42360 (uncharacterized protein)
- mir-980 (mir-980 stem loop)
- roq (roquin)
- cup (cup)
- mir-964 (mir-964 stem loop)
- Not11 (CCR4-NOT transcription complex subunit 11)
- mir-2b-1 (mir-2b-1 stem loop)
- CG46385 (uncharacterized protein)
- mir-1011 (mir-1011 stem loop)
- Patr-1 (Protein associated with topo II related - 1)
- bol (boule)
- Unr (Upstream of N-ras)
- Edc3 (Enhancer of decapping 3)
- mir-277 (mir-277 stem loop)
- mir-276a (mir-276a stem loop)
- tej (tejas)
- qin (qin)
- mir-279 (mir-279 stem loop)
- mir-252 (mir-252 stem loop)
- mir-969 (mir-969 stem loop)
- AGO2 (Argonaute 2)
- Rga (Regena)
- mkg-p (monkey king protein)
